Organism: Mus musculus
Source: Gene Ontology annotations
Aspect: biological process
Evidence codes: IBA biological aspect of ancestor; IEA electronic annotation; IMP mutant phenotype; ISO sequence orthology

Genes annotated directly (4):
- Avp (arginine vasopressin): involved in, IBA; ISO; IEA
- Oxt (oxytocin): involved in, IBA; IEA
- Crhbp (corticotropin releasing hormone binding protein): involved in, IMP PMID:18929624; ISO
- Avpr1a (arginine vasopressin receptor 1A): involved in, ISO; IEA

GO term: maternal aggressive behavior
Aggressive behavior of a female to protect her offspring from a threat.
Identifier: GO:0002125
Synonyms: maternal aggression
Parent terms: is a aggressive behavior
